# HUPT4

Organism: Homo sapiens
Source: Harmonizome dataset CCLE Cell Line Gene Mutation Profiles
Set type: cell line
Association: gene-cell line associations by mutation of gene in cell line
Measurement: gene mutation by hybrid capture sequencing

Genes (86):
- CREB3L2 (cAMP responsive element binding protein 3 like 2)
- TMEM123 (transmembrane protein 123)
- PGGT1B (protein geranylgeranyltransferase type I subunit beta)
- BTG1 (BTG anti-proliferation factor 1)
- KLK7 (kallikrein related peptidase 7)
- PRKCA (protein kinase C alpha)
- NPM1 (nucleophosmin 1)
- BMPR2 (bone morphogenetic protein receptor type 2)
- TP53 (tumor protein p53)
- PRKAR1B (protein kinase cAMP-dependent type I regulatory subunit beta)
- SEPTIN9 (septin 9)
- RIMS2 (regulating synaptic membrane exocytosis 2)
- DGKG (diacylglycerol kinase gamma)
- MAPK14 (mitogen-activated protein kinase 14)
- NEK3 (NIMA related kinase 3)
- STIL (STIL centriolar assembly protein)
- TP63 (tumor protein p63)
- PLCG2 (phospholipase C gamma 2)
- HNF1A (HNF1 homeobox A)
- KRAS (KRas proto-oncogene, GTPase)
- PGR (progesterone receptor)
- GLG1 (golgi glycoprotein 1)
- DYRK4 (dual specificity tyrosine phosphorylation regulated kinase 4)
- MCM3AP-AS1 (MCM3AP antisense RNA 1)
- RECQL4 (RecQ like helicase 4)
- MAP3K14 (mitogen-activated protein kinase kinase kinase 14)
- ERBB3 (erb-b2 receptor tyrosine kinase 3)
- GRIA3 (glutamate ionotropic receptor AMPA type subunit 3)
- MECOM (MDS1 and EVI1 complex locus)
- PRKG1 (protein kinase cGMP-dependent 1)
- CUBN (cubilin)
- VEGFC (vascular endothelial growth factor C)
- FN1 (fibronectin 1)
- ROBO2 (roundabout guidance receptor 2)
- CLTCL1 (clathrin heavy chain like 1)
- ADGRG4 (adhesion G protein-coupled receptor G4)
- SULF1 (sulfatase 1)
- ALPK3 (alpha kinase 3)
- MTMR11 (myotubularin related protein 11)
- AURKC (aurora kinase C)
- GPC3 (glypican 3)
- ADAM28 (ADAM metallopeptidase domain 28)
- PIK3C2A (phosphatidylinositol-4-phosphate 3-kinase catalytic subunit type 2 alpha)
- RPS6KL1 (ribosomal protein S6 kinase like 1)
- CACNB2 (calcium voltage-gated channel auxiliary subunit beta 2)
- ALS2 (alsin Rho guanine nucleotide exchange factor ALS2)
- PTTG1 (PTTG1 regulator of sister chromatid separation, securin)
- NPR1 (natriuretic peptide receptor 1)
- TOP2A (DNA topoisomerase II alpha)
- DNAH8 (dynein axonemal heavy chain 8)
- EPHA6 (EPH receptor A6)
- ALPK1 (alpha kinase 1)
- MAP3K13 (mitogen-activated protein kinase kinase kinase 13)
- FMN2 (formin 2)
- MYLK (myosin light chain kinase)
- AAK1 (AP2 associated kinase 1)
- GUCY2C (guanylate cyclase 2C)
- EIF3A (eukaryotic translation initiation factor 3 subunit A)
- NCAM1 (neural cell adhesion molecule 1)
- PDK4 (pyruvate dehydrogenase kinase 4)
- MAP2K1 (mitogen-activated protein kinase kinase 1)
- PIGU (phosphatidylinositol glycan anchor biosynthesis class U)
- NFIA (nuclear factor I A)
- MSH6 (mutS homolog 6)
- LRP6 (LDL receptor related protein 6)
- CCND2 (cyclin D2)
- PAX3 (paired box 3)
- RNASEL (ribonuclease L)
- TTN (titin)
- PDZRN4 (PDZ domain containing ring finger 4)
- ILK (integrin linked kinase)
- FLI1 (Fli-1 proto-oncogene, ETS transcription factor)
- NR1H2 (nuclear receptor subfamily 1 group H member 2)
- PRKDC (protein kinase, DNA-activated, catalytic subunit)
- MAML3 (mastermind like transcriptional coactivator 3)
- ITPR2 (inositol 1,4,5-trisphosphate receptor type 2)
- LZTR1 (leucine zipper like post translational regulator 1)
- TGFB2 (transforming growth factor beta 2)
- EDN1 (endothelin 1)
- MYO3B (myosin IIIB)
- CHRNA5 (cholinergic receptor nicotinic alpha 5 subunit)
- CDK11B (cyclin dependent kinase 11B)
- STRADA (STE20 related adaptor alpha)
- AKAP12 (A-kinase anchoring protein 12)
- BCL11A (BCL11 transcription factor A)
- PTK2B (protein tyrosine kinase 2 beta)
